Organism: Drosophila melanogaster
Source: Alliance of Genome Resources curated wild-type expression

Genes expressed here (2):
- Ir68a (Ionotropic receptor 68a): (adult stage, in situ reporter) PMID:28736172; (adult stage, in situ reporter) PMID:30230472
- Ir93a (Ionotropic receptor 93a): (adult stage, in situ reporter) PMID:30230472

Structure: adult hygrosensory neuron Ir68a
Ipsilateral hygrosensory neuron that expresses the Ionotropic receptor (Ir) 68a as well as the co-receptor Ir93a (Frank et al., 2017; Knecht et al., 2017). There are two subtypes, with dendrites in chamber I or II of the sacculus, projecting to glomeruli VP1m or VP5, respectively (Frank et al., 2017; Marin et al., 2020).
Identifier: FBbt:00047222
Synonyms: HRN Ir68a; ionotropic receptor neuron Ir68a
Parent terms: is a hygrosensory neuron; is a unilateral antennal lobe receptor neuron; is a external sense organ sensory neuron; part of peripheral nervous system
